# Fanconi renotubular syndrome 3

Organism: Caenorhabditis elegans
Source: Alliance of Genome Resources disease annotations
Evidence codes: IEA electronic annotation

A Fanconi syndrome that is characterized by characterized by rickets, impaired growth, glucosuria, generalized aminoaciduria, phosphaturia, metabolic acidosis, and low molecular weight proteinuria and that has material basis in heterozygous mutation in the EHHADH gene on chromosome 3q27.

Associated genes (2):
- ech-8 (Enoyl-CoA Hydratase): implicated via orthology, IEA based on EHHADH (Hsa)
- ech-9 (Enoyl-CoA Hydratase): implicated via orthology, IEA based on EHHADH (Hsa)

Identifier: DOID:0080759
Synonyms: EHHADH-RELATED CONDITION; Fanconi syndrome 3; FRTS3
Parent terms: is a autosomal dominant disease; is a Fanconi syndrome
